# ABpraaapaa

Organism: Caenorhabditis elegans
Source: Alliance of Genome Resources curated wild-type expression

embryonic cell

Genes expressed here (3):
- elt-6 (Transcription factor elt-6): (Nematoda Life Stage, in situ reporter) PMID:11532911
- egl-18 (Putative transcription factor egl-18): (Nematoda Life Stage, in situ reporter) PMID:11532911
- ten-1 (EGF-like domain-containing protein;Teneurin-1;Tox-GHH domain-containing protein): (Nematoda Life Stage, in situ reporter) PMID:15936327

Identifier: WBbt:0006114
Parent terms: is a embryonic cell
